Organism: Drosophila melanogaster
Source: GTRD 18.06 (part 1 of 3)
Method: at least one ChIP-seq meta-cluster of the factor in the promoter, -1000 to +100 bp from the transcription start site

Bound genes (9471):
CG12093, CG5861, FBgn0050497, CG1371, CG17145, rha, CG18004, Shc, CG1622, MFS16, Lim1, Cyp28c1, CG3635, CG10465, uno, Hr78, CG6325, tRNA:Gln-CTG-2-3, Gad1, lncRNA:CR45363, vir-1, CG12773, Rgk2, CG5793, shi,
lncRNA:CR45887, CG18749, Ilp4, fog, CG14568, CG8891, CG10286, lncRNA:CR43695, mir-1008, CG4766, Nt5b, Rtc1, frm, CG17385, lncRNA:CR34044, CG2113, CR46027, Cpes, CG8343, Gr28b, Saysd1, Mgtor, CG43737, CG11504, Tmem63,
tty, Trpm, Grx1t, Prosalpha4T1, Mob2, lncRNA:CR45177, CG33722, asRNA:CR45611, sle, glo, lncRNA:CR44953, azot, CG5515, lncRNA:CR45957, Dfd, spartin, MAPk-Ak2, CG31360, Coa7, Cht12, Hrs, CG12708, CG14442, snoRNA:Psi18S-1275, Trl,
Vha16-5, Atg2, CG5167, PMCA, lncRNA:CR45215, lncRNA:CR45309, Set1, CG9592, CG4770, kuk, FBgn0038421, Drsl4, hyd, Dpm1, CG43072, Delta, blot, hid, spn-F, CG10616, SKIP, GAA1, CG7509, CG9760, sisA,
snoRNA:Me28S-A774b, CG44815, E(spl)m7-HLH, Blimp-1, CG13280, CG14965, eIF6, sxc, PTP-ER, CG30109, eIF2A, maf-S, asRNA:CR46101, Pomp, Cp110, CG14630, CG18343, Brd8, CG6689, CD98hc, melt, snRNA:U5:23D, Taldo, Smyd4-4, mip40,
lncRNA:CR45250, CG10631, bbg, CG3061, mago, FucTB, CG12851, PPP4R2r, PolE4, rpr, yuri, asrij, CG10254, CG6724, caly, Kr, Hsp110, tnc, CG7728, Tie, Sec31, toc, CG9917, ldbr, snoRNA:Me28S-G3081a,
HisRS, CG32112, MtnC, CG42360, CG7582, IKKepsilon, trv, Ugt36F1, ND-75, Hs6st, Abl, Scgalpha, qless, Sld5, CG7806, Tomosyn, CG6236, Prim2, Acadvl, MED9, CG6106, CG31495, Cdk9, Rel, Uch,
FASN2, nkd, Fit1, tRNA:Val-TAC-1-1, CG1275, mtsh, Pgant2, GckIII, PIG-N, lncRNA:CR43626, CG15930, CG5282, mus301, Nop60B, CG8788, Smr, lncRNA:CR44133, tRNA:Ser-CGA-1-1, kel, snoRNA:M, Obp57d, CG15905, CG33303, Nelf-A, CG7137,
Rh3, velo, VhaM9.7-d, CG9240, snoRNA:Me18S-A1576, mahe, sima, Arl5, heca, CG1824, side-II, hob, Rab11, CG7910, lncRNA:CR45693, PIG-M, vkg, CG7650, lncRNA:CR44150, sds22, Brf, CG1628, GAPsec, CG46308, Or85e,
Prosbeta5, ics, CG5509, mad2, tRNA:His-GTG-1-1, CG9776, CG5359, yellow-d2, Nhe2, Mondo, CG7530, Rac2, snoRNA:Me28S-A774a, uzip, nbs, PAN2, mRpS6, Pop2, Start1, CG42331, CG8777, Sfp87B, ect, lilli, Paf-AHalpha,
CG8468, CG4880, Nup75, Alg3, mt:ND3, drm, Ubc2, Fim, CG3679, CG8833, dachs, raptor, lncRNA:CR44285, bonsai, mEFTs, Gr58a, CG32638, bbc, CG16863, CG30289, CG2909, Gli, Art8, Dbct, CG8010,
mir-124, RnrS, snz, CG9171, lncRNA:CR45433, Fic, lncRNA:CR46211, peb, CG13623, Sobp, CG4004, CG7271, porin, Syngr, Nup160, Plc21C, lncRNA:CR43837, CG42788, CG15673, lncRNA:CR43356, Dci, vimar, disp, l(3)73Ah, Rrp1,
CG32425, ubl, bark, bin, Bet3, EMC3, mir-4955, CG6928, AstA-R1, MED21, U4-U6-60K, mir-994, mod, CG2924, js, Galt, Met, lncRNA:CR44458, Fib, Pi3K59F, CG3038, CG7394, CG45081, RecQ4, CG43779,
Lsm11, asRNA:CR44067, pre-mod(mdg4)-C, botv, Alr, lncRNA:CR44522, lncRNA:CR44550, CG42371, hmw, obe, Pfk, Sdc, dsd, Vha36-1, Shark, tRNA:Pro-TGG-1-5, CG4053, CG9166, pre-mod(mdg4)-W, hop, CG10958, SCaMC, Raf, CG34348, PIG-Q,
mir-3645, Pms2, ATP8B, lncRNA:CR45618, CG14043, COX7AL2, RIC-3, CG3226, DENR, Doa, Ptp52F, Teh3, CG18128, RpL18, mfas, trus, Myo31DF, Doc1, CG33463, CG15279, wb, CG9406, CG43315, CG7646, lolal,
Bem46, CG15019, His-Psi:CR31614, SLO2, FBgn0036998, eIF4A, CR18217, RagA-B, lncRNA:CR44366, mgr, CG5676, CG10417, asRNA:CR45134, sob, lncRNA:CR45761, lncRNA:CR44693, CG43190, Ir47a, Gfat2, lncRNA:CR44737, Invadolysin, Lsd-1, CG42268, CG8490, Yip1d1,
CG6398, trn, Sce, CG17211, Chd1, GstD9, bdl, RN-tre, CG9302, Sec71, ND-49, Ipp, Gld, CG13978, ACOX1, Chchd2, CPT2, lncRNA:CR44548, Fer1, Kots, CR10032, CG10333, L2HGDH, CG5290, TyrRS-m,
CG10979, Mt2, CG11815, lncRNA:CR46077, Stacl, lncRNA:CR43453, CG4866, Dyro, lncRNA:CR30055, r2d2, CG17883, CG5447, CG5715, tRNA:Leu-CAG-1-1, Itpr, CG2124, Ublcp1, wcd, Caper, Sap130, tup, fzy, CG2991, Galphai, lncRNA:CR45387,
CG4558, Rbcn-3B, Ac3, Ak2, CG5446, CG44006, TFAM, Obp51a, CG16896, CG32445, Pitslre, CG2147, CG42556, MSBP, del, eEF1alpha2, CG8726, CG14434, CG12320, 5PtaseI, CG15803, Usp5, so, Cul4, mt:tRNA:Pro-TGG,
CG4363, CG13039, Kdm2, Bap55, nej, CG4496, wda, sosie, nolo, Sws1, CG4822, CG8319, CG13810, CG11710, CG1360, mthl1, SLC5A11, Unc50, CG13603, CG1701, CG7382, Keap1, CG11263, FBgn0037636, CG12608,
CG42512, Smn, Drsl3, Nup43, CR15345, snoRNA:Or-aca5, lncRNA:CR45508, Aven, Cbl, tRNA:Gly-GCC-1-8, RhoGAP71E, CG9986, asRNA:CR43467, lncRNA:CR45181, Obp99b, mab-21, CG10467, EMC8-9, CG33766, snoRNA:Me18S-G1620, CG8066, CG12343, CG13868, CG13096, az2,
Nipped-A, CG32066, lncRNA:CRG, slpr, wuho, CG43155, asRNA:CR44093, CG5355, snoRNA:Me18S-A469, Vrp1, dgo, CG31157, CG9067, CG5214, ena, TwdlV, Fer3HCH, CG6813, CG31550, AcCoAS, beta-Spec, CG14650, Ptr, Polr3B, Cpr64Ad,
RpL37-1, FBgn0086080, scramb1, ppk14, CG4598, mRpL21, Rab30, Sry-delta, shtd, SpdS, Men-b, SCAP, Mocs1, CG11808, mir-4981, CG2841, Fbxl4, SPARC, Syx16, Apl, l(3)04053, Wbp2, park, CG5592, Smyd4-1,
lncRNA:CR43724, tmod, CG14220, lncRNA:CR44516, beat-Va, tRNA:Ser-CGA-1-4, Fadd, Acn, CG6726, CG14636, CG34459, FBgn0033356, Wdr82, lncRNA:CR44199, CG12920, msl-3, nmdyn-D7, Pex5, scaRNA:PsiU1-6, Grl62b, mt:ND4L, ND-18, sala, Tdh, PIG-C,
Alk, CG2540, DAAM, CG14505, nopo, alt, lncRNA:CR44231, mute, Cftr, Tudor-SN, solo, CG13018, Mo25, Cse1, ND-SGDH, Vps8, JMJD5, Noc3, CrzR, lncRNA:CR43126, Daxx, CG3368, Herc4, CG15561, Patj,
Spn88Eb, strat, CG10804, verm, CG30466, CG14313, Ada2b, CG12880, CG7115, Prps, CG17110, RASSF8, JMJD4, Atac3, pbl, lncRNA:CR44585, Gapvd1, nxf4, lncRNA:CR44444, Cog1, Tre1, spdi, lncRNA:CR45054, LysE, lncRNA:CR45942,
Naa15-16, rdo, IscU, CG14694, snRNA:U11, CG17712, CG14913, asRNA:CR45648, RpS24, lncRNA:CR43303, Dpm3, CG10584, FBgn0033075, sNPF, lncRNA:CR43496, Anp, sd, Oga, Ance, scat, sncRNA:641, CG13365, Pcif1, Ctns, Rrp47,
RanGAP, fl(2)d, cold, GstT4, Gen, CG4653, Gbs-70E, HGTX, Tbp, CG2201, ORMDL, CG11403, Cyp1, CTCF, CycD, CG14644, lncRNA:CR44339, Gmap, mt:CoII, Nmd3, CG8569, lms, Drep3, Npc2a, Actn3,
CheB42c, l(2)34Fd, tRNA:Phe-GAA-1-5, Rtel1, tRNA:Lys-CTT-1-5, Nost, Tsp5D, iPLA2-VIA, bab1, borr, eIF3a, Bdp1, CG4318, lncRNA:CR44726, CG10343, CG3769, mRpL3, mRpL15, snoRNA:Psi28S-3305c, Hmgcr, tho2, CG5860, Alg1, lncRNA:CR45020, Cht6,
sas, CG5815, CG6845, Rrp40, LeuRS-m, rudhira, JMJD6, CG31064, zfh1, Cyp6a9, asRNA:CR45621, CG6583, snoRNA:291, CG30395, KP78b, CG34164, Adhr, cno, CG13912, Mgat2, CG3618, CG4297, l(2)gd1, CG7133, Ref2,
CG7546, eIF4E1, lncRNA:CR44714, dgt1, IntS12, Ctr1A, CG14721, CG4269, Proc-R, CG7218, FBgn0044510, Rpp30, CG2063, Orc5, CG34169, CG3036, Rnf11, Rcd2, CG17650, CG6040, Drak, Naa60, CG14005, Dgk, Mcm5,
Alas, CG4854, homer, FBgn0022772, rogdi, RnrL, CG43759, PIG-Wa, fry, CG14286, CG32102, CG7443, CR43240, tRNA:Glu-CTC-3-2, Aatf, lncRNA:CR43817, Tpt, Arp8, CG3124, akirin, CG13334, Vps13, twr, btsz, Rab4,
CG5674, RpL30, lncRNA:CR44868, lncRNA:CR45582, Ppox, mag, Pyroxd1, Optix, Sf3b5, CG9356, CG34217, CG15528, CG3294, CG7049, Semp1, CG14406, a5, brn, CG17207, Lint-1, lncRNA:CR44660, CG32024, CysRS, lncRNA:CR43967, haf,
Nipped-B, BOD1, rumi, CG14441, CG18814, Argl, CG7430, NANS, Hus1-like, rtv, Alp9, robo1, RpS3A, CG42524, betaggt-I, Cpsf6, lili, tRNA:Val-CAC-1-1, Plap, Haspin, CG9451, Trs23, CG7579, lncRNA:CR44034, CCT4,
CG17683, nanos, tyf, CG14395, Piezo, slgA, stas, CAH1, Su(H), lncRNA:CR44507, CG15118, CG17141, Wnt5, CR9337, Atg16, ogre, CG10413, CG30460, MED28, CG3698, PAN3, mRpL28, Rgk3, CG5377, CG17919,
asRNA:CR45924, ap, CG17163, CG5697, lncRNA:CR44797, mir-303, mRpL47, Tep2, tRNA:Gly-TCC-2-2, FBgn0028993, CG17002, tRNA:Trp-CCA-2-2, tRNA:Ala-CGC-1-3, CG13101, CG42588, eag, CG5445, m-cup, lncRNA:CR44951, PolA2, lncRNA:CR32160, CG8312, acj6, lncRNA:CR46119, CG30033,
CG13996, CG34112, hts, thw, Pvr, lok, rdgBbeta, Dlc90F, GstD10, wge, rb, lncRNA:CR44667, Orai, fne, tefu, asRNA:CR44995, Ctl2, ATPsynG, MICU1, mms4, CG15891, tRNA:Tyr-GTA-1-2, Slip1, sncRNA:CR43701, lncRNA:CR44938,
CG9641, mus201, Hacl, ghi, CG43389, pre-mod(mdg4)-AA, Ost48, salr, alpha-Man-IIa, CG6550, CG31125, Grx3, FBgn0263039, CG32259, Ns1, CG6333, Osi2, tbrd-3, Trm1, CG2260, Exo84, Cp7Fc, FBgn0259234, Ibf1, lncRNA:CR45325,
mt:Cyt-b, Gs1l, ham, CG2006, lncRNA:CR46000, CG10903, CG3652, CG11052, Phb1, asRNA:CR45873, Ttd14, Ogdh, Rpt1, scny, Trm7-32, CG34163, CG4364, Cmpk, lncRNA:CR43985, CtsL3, aph-1, lncRNA:CR45662, Vha68-2, Got1, CG5645,
FBgn0086043, Rpn1, CG13766, asRNA:CR45467, CG32061, Targ2, bves, Arms, Nup205, pre-mod(mdg4)-K, spn-B, Npc2b, knk, CG1024, Eglp1, Tbca, CarT, CG15362, CG9107, Pi3K92E, CG7506, CG15601, Nelf-E, Cyp6v1, CG10543,
snoRNA:lola-d, CG1105, CG32107, CG14710, FBgn0263740, lncRNA:CR45805, CG9933, Oct-TyrR, lncRNA:CR43952, CG31344, CG33914, Polr1A, CG15711, Nep3, Klp31E, lncRNA:CR33963, Txl, CG13901, CG14657, FBgn0032361, PpV, asRNA:CR43160, atl, Hcs, pot,
CG13700, CG8526, PGAP3, CG34241, Xpd, lncRNA:CR44269, CG13733, fd96Ca, CG11961, lncRNA:CR45559, ecd, RpL27, P5CDh1, ATPsynO, CG10681, FBgn0266452, MCU, CG3224, Marf, Kank, Tcs5, Cyp9c1, bdg, Ect3, BckdhA,
Myo61F, Usp20-33, Dr, ssp, CG1309, CG13220, Deaf1, PCNA, lncRNA:CR45228, gem, TfIIB, Src42A, PGS1, Coq5, WRNexo, CG10222, Psc, CG7970, CheB42a, salm, GV1, CG44325, Tgt, Abcd1, Rassf,
CG9702, CG7556, Prp38, lncRNA:CR43256, CG8861, Prx5, CG6769, scyl, Nadk2, CG18577, Prosalpha6, CG34460, Atg4b, PolZ2, mir-4948, XRCC1, CG5004, Alp12, Cad87A, Bx, CG34178, Ir31a, Cpr72Ec, CG30122, epsilonCOP,
lin-52, Odj, CG4615, nop5, CG1620, Osi24, CG15653, CSN4, SmF, mRpS9, CG8475, CG8562, alphaSnap, crol, CG10177, EMC2B, snoRNA:Me28S-U1848, RfC3, Su(z)2, ttv, CG14932, GEFmeso, CG8202, CG7083, Zir,
senju, SamDC, Fbxl7, CG8500, CG4080, Mcm6, beta-Man, CR30029, Naxd, arx, cu, kkv, Sec61alpha, CG5191, CG6656, CG9547, pst, CG43689, Bre1, Tango11, CG4424, CG4592, CG42568, asRNA:CR43470, CG17167,
Agpat4, alphaTub84B, CG4678, CG5122, CG32573, tRNA:Arg-TCG-1-1, Prosbeta2R2, Pp2C1, mei-217, CG8950, asRNA:CR44807, fz2, RpS28b, CG9646, lncRNA:CR46226, Fam92, CG11583, Inos, lncRNA:CR46336, Kat60, CoRest, CG6195, FBgn0265189, Sil1, ICA69,
CG14411, fs(2)ltoPP43, l(1)10Bb, Ibf2, Ppt1, Adgf-B, shu, MICU3, CG33331, lncRNA:CR44441, Sf3a1, CG43341, Ndae1, CG12541, Srp9, COX4, RhoGEF4, elm, RhoGAPp190, CG13226, lncRNA:CR44596, lncRNA:CR45438, IP3K2, mir-9380, lncRNA:CR43899,
hpRNA:CR33940, Drep4, Yeti, Mhcl, Art7, CG13073, snoRNA:Psi18S-1389b, snRNA:U5:63BC, CG32266, spri, CG11127, Set2, lncRNA:CR44722, dmGlut, bip1, CG43062, Nin, asRNA:CR44228, Top1, Tmem43, tRNA:Asp-GTC-1-4, Lam, Hrb98DE, IFT43, CG15435,
lncRNA:CR44831, Mgat4a, Ubc4, CG11437, RfC4, CG15418, htt, SrpRalpha, PGAP1, ref(2)P, CG14989, lncRNA:CR45567, lncRNA:CR45321, bmm, CG14990, UQCR-6.4, ZnT63C, slow, asRNA:CR44053, lncRNA:CR46019, CG11883, CG8765, CG14621, TrissinR, CG5886,
BI-1, E5, ph-d, Lk6, CG42391, Bet1, Atg5, RpL41, mRpL39, CG12384, CG1812, tRNA:Arg-ACG-1-1, CycE, asRNA:CR45802, Mob4, idc, CG13484, CG31922, CG14362, CG34457, Bacc, Or85a, CG30089, asRNA:CR43683, Roc1a,
kon, Agpat1, tRNA:Tyr-GTA-1-7, CG14693, Nep1, Gnf1, Rpi, CG1789, Ak1, CG4291, lncRNA:CR44766, Coq9, Noc2, lncRNA:CR45168, CG4267, CG6230, sno, Pax, Nulp1, GstE3, FBgn0030170, Lst8, fz, mRpL19, lncRNA:CR44274,
CG12877, Pde6, Mvk, CG11892, lncRNA:CR44579, CG6171, CG1998, Idh3a, CG13245, jp, Rip11, UbcE2M, P32, Cyp49a1, emp, Sc2, RfC38, CG5326, CG3604, flap, CG13775, tzn, CRMP, Rh4, CG11109,
Six4, Acp33A, RhoGAP92B, mbm, Rpn10, twi, CG42748, slv, CG43880, CG12128, Vps35, snoRNA:Me28S-A2113, SWIP, CG11964, Naa30B, Jheh1, pio, ana3, Cpr92A, wkd, CG34334, Dredd, Tbc1d8-9, Crk, Pgant6,
CG9626, CG12155, sstn, Best1, ACXD, HUWE1, okr, snoRNA:Or-aca4, CG40228, CG5787, snRNA:U6:96Aa, MagR, sals, CG31278, CG31141, Pgant3, mask, CG10026, hpRNA:CR46340, kek6, noc, CG7772, hth, Arpc1, CG10321,
MED4, lncRNA:CR45679, CG17202, lncRNA:CR44281, Spn42Da, lncRNA:iab8, cni, Rsbp15, Act42A, meigo, eyg, Rga, CR43361, CG6287, lncRNA:Irar, Prosalpha7, Psi, polybromo, ND-AGGG, tsu, Spn, Bmcp, Nup44A, CG12118, Zip88E,
CG14464, CG8046, CG9855, Gnpat, CG2004, CG2694, CG15544, Nbr, asRNA:CR45891, PEK, Pgant7, CG46244, Syx18, Gpdh3, promL, lncRNA:CR45355, trbd, lncRNA:CR44377, RpS15Aa, CG30398, Cdc45, snoRNA:lola-c, CR1075, Hpr1, CG14200,
MED1, Mpv17, CG34015, Task7, CG42372, CG11134, Rpe, CG14380, antr, e(y)3, rgn, CG6431, NHP2, Adi1, trbl, CG2931, asRNA:CR44427, lncRNA:CR45595, CG11034, pre-mod(mdg4)-X, Uck, CG7903, Iswi, CtsK1, ClC-c,
sowah, Uhg8, Tsp74F, CR44383, unc, kni, myd, SK, Hmgcl, CG14088, hpRNA:CR32207, lncRNA:CR44466, tant, CG31457, Parg, nmdyn-D6, Ssk, Spf30, asRNA:CR43864, Mlc-c, CG18249, mei-9, CG34223, Daao1, CG15099,
Xrcc2, CG31810, CG10747, D19A, Pepck2, Uba1, Agpat2, upd1, CG3626, TkR86C, Mef2, pyr, crok, Saf6, CG8927, asRNA:CR44958, Trissin, cpx, Tmem131, CG13630, Chrac-14, psq, coro, ppk7, mTor,
lncRNA:Hsromega, CG43731, asRNA:CR43723, CG10068, pdgy, Glut4EF, Atox1, sp3, HemK2, Gar1, msi, Jhbp4, wun2, Jarid2, PolE1, Ocrl, ken, FBgn0035416, CG10232, HtrA2, Sqor, Zaf1, CG10053, CG17344, ab,
lncRNA:marge, l(2)k10201, lncRNA:CR45919, Nup188, lncRNA:CR31647, goe, Fer2, lncRNA:CR43929, CG5577, Karybeta3, Gyc76C, Epg5, Pep, snoRNA:Me28S-A1666a, SMSr, CG34155, tal-AA, Ras85D, CG7099, Cpsf100, CG5388, lncRNA:CR44670, su(w[a]), Orp8, CG7706,
ida, CG44002, PH4alphaMP, gbb, CG7110, Snoo, Plp, CG4995, CG43815, Nna1, Gnpnat, sicily, bero, HPS1, Grasp65, Ugt36D1, trio, Ets21C, Dph1, lncRNA:CR45758, CG34040, ArfGAP3, repo, beat-Vc, CG8089,
CG11679, CG33795, lncRNA:CR43607, dsx, Vps29, Apc, Rtnl1, CG10660, lncRNA:CR46085, AP-1gamma, CG1888, GlcT, CG9932, GXIVsPLA2, mir-929, CG31705, Zip71B, asRNA:CR45623, CG8086, Surf1, CG3625, MetRS-m, CG6511, Nup35, Sox21a,
resilin, CG11409, Tango6, Tollo, CG3558, mRpL32, eIF3k, CG43163, asRNA:CR43786, mt:CoIII, VhaSFD, sbr, fabp, CG2129, CG9004, asRNA:CR46082, CG12730, CheB53a, crim, Arf6, tRNA:Thr-TGT-2-3, CG31706, CG9518, RluA-2, Arc42,
dia, CG6951, CG5098, CG34212, CG30020, Rim2, CG43844, lncRNA:CR45637, slou, asRNA:CR45396, AP-1mu, dgrn, CG10055, PGRP-LB, fwd, CG17726, lap, CG34396, CG18649, Sas10, asRNA:CR43875, Cap-D3, Prp3, dpr20, lncRNA:CR43242,
CG13631, tRNA:Arg-ACG-1-3, lncRNA:CR42765, CaBP1, CG43074, Ptpmeg2, Sema1b, lncRNA:CR31386, lncRNA:CR44589, Ciz1, ND-B17, CG7550, Uhg4, spz, Mnt, Zip42C.1, mthl10, CG7326, CG45045, tRNA:Leu-CAA-2-3, Cortactin, Mtmr6, Fcp1, CG6836, Pkn,
asRNA:CR42547, Prat, CG7156, mrn, CG7988, MICAL-like, Hmu, lncRNA:CR44487, SoYb, CG9663, edl, IntS6, lncRNA:CR45904, Rox8, RanBPM, CG7220, CG13287, Tsp66E, mRpL2, hrg, CG10863, Or67b, Xbp1, RpLP0-like, lncRNA:CR44097,
CG12438, Zif, CG9360, CG7730, CG44194, lncRNA:CR44380, Syx1A, Bulli, tRNA:His-GTG-1-2, CG34377, Vsx1, kirre, Mov10, RasGAP1, CG12935, CG8929, CR45716, lncRNA:CR45672, CG5327, CG3071, eEF2, Tnks, vig2, FBgn0038052, GstE5,
hook, CG31875, Nedd4, Syx17, Rpn9, EMC1, thoc6, CG32104, Cyp313a5, Myc, CG13506, CG7907, Ppi1, CG8067, SC35, snoRNA:Or-CD8, Gpo2, GalT1, nod, CG11327, Golgin104, CG33062, CG42353, lncRNA:CR44471, Acph-1,
awd, CG5404, CG3198, stwl, HHEX, RpL26, Syx5, RIOK1, Ctr9, Atg17, CG3744, CG42764, CG5500, Unc-76, Cnx99A, Dark, Rgl, CG12826, CG7126, Usp10, lncRNA:CR44191, beag, CG46281, asRNA:CR44052, CDase,
ck, Plekhm1, lncRNA:CR43706, Nprl3, Hsdl2, CG32444, CG32756, Calx, aub, Ttc19, CG34132, Girdin, Rbp6, CG10565, CG6749, Ndf, lncRNA:CR43314, CG5292, lectin-28C, FBgn0263755, Kr-h1, CG8031, foxo, Hydr2, Sgs3,
Adf1, Nup153, asRNA:CR44238, CG6465, ATP7, lncRNA:CR44994, sca, CG3223, CG12909, CG42324, CG14966, mthl9, Su(dx), Naam, CG7275, CG16974, Dpm2, Phf5a, spd-2, Cul3, CG18870, ncd, mRpL42, CG30430, MED19,
lncRNA:CR45212, Octbeta2R, Rpn3, Pepck1, gogo, CG12848, CG6356, Usp1, Nufip, Drice, CG7408, twin, rempA, PIG-Z, ste24a, RtGEF, ewg, tRNA:Ser-AGA-3-2, Eph, GstE12, CG45122, CG13168, CG34430, Jon99Cii, Mic26-27,
CG7370, CG6574, l(2)gl, dmrt99B, CG15237, Chmp1, Cdc2rk, faf, CG13014, t, Rbp1-like, CG43277, Zn72D, Rs1, lncRNA:CR43685, Pde11, lncRNA:CR44999, snoRNA:Dek-a, Or42b, CR41440, CG2021, CG31635, asRNA:CR43936, Ir75a, Obp69a,
mRpL40, FBgn0267040, ZIPIC, l(1)G0020, Mettl14, CG1791, stx, lbe, asRNA:CR46262, Tango9, TTLL4B, IntS14, Tm1, myo, wts, CG34056, gas, Vps33B, slo, bdwf, morgue, Cchl, lncRNA:CR46064, CG3603, CG11791,
RapGAP1, Cap-H2, hfp, Ppa, snRNP-U1-C, Mrgn1, mRpL45, CG15578, Coq3, colt, CG18262, CG4313, CG5742, CG13024, CG4627, Gapdh1, tRNA:Ala-AGC-2-11, tRNA:Val-AAC-2-2, lncRNA:CR43713, Gyc32E, Mal-A5, EndoA, tRNA:Leu-CAA-2-1, CG7707, CG4537,
CG34227, CG15772, CG32547, Tsc1, CG6055, lncRNA:CR31044, Shmt, Rabex-5, CG15530, lncRNA:CR44785, CG10738, CG32428, Rbfox1, odd, Tdg, cyst, mir-966, CG9344, CycH, CG8728, Ae2, CG31445, Rbpn-5, CG15012, pod1,
Ih, Gasp, CG4975, Spn43Ab, CAH2, CG8173, GCC185, Cyt-b5-r, rngo, CG14270, CG8032, CG15025, CG11714, asRNA:CR45133, CG42833, phol, Mettl4, CG10337, unc80, dmrt93B, mnd, CG33543, pre-mod(mdg4)-U, Jheh2, Atg3,
CG16700, FBgn0284250, bsh, CG30001, PGRP-LF, MetRS, CG46280, Cpr, CG45060, kto, CG1407, meep, lncRNA:CR42861, rg, Nep5, Col4a1, Leash, Prosbeta4R2, Abd-B, CG43342, Irp-1B, CG3308, asRNA:CR46251, wac, lncRNA:CR45156,
Bin1, CG14402, Pcmt, Dlip1, bcn92, CG4612, CG31249, mir-2497, Ucp4A, lncRNA:bxd, CG44774, asRNA:CR46029, Sbf, CG15252, VhaAC39-1, Cyp313a2, TBC1D16, SmydA-1, Caf1-180, noi, vls, CG12121, mir-4918, IleRS-m, Atpalpha,
Nf1, Vang, l(3)L1231, Coa8, CG30371, lncRNA:CR46196, CG10479, mt:tRNA:Ser-GCT, Srp19, elB, mRpS22, Zip102B, Lcp65Ac, CG17162, Cdc7, Claspin, CG13392, CG32214, crm, nmo, Non2, Trs31, CalpC, Su(Tpl), CG12702,
Pink1, vn, TwdlE, SP2353, al, Su(var)3-7, DMAP1, CG42553, p, wry, Idgf5, RpS26, Galphaq, EndoB, shot, Ugalt, CG11398, CG18094, lncRNA:CR44510, PIG-V, Sec61gamma, g, CG12902, HipHop, CG10375,
Shrm, mir-iab-8, CG15027, sktl, mir-4968, SIDL, CG9410, EndoG, H, Kap-alpha1, Uxt, CG8360, Sf3b1, Irbp18, Galphao, CG13613, CCDC53, Snrk, Spase25, phr6-4, CG15011, CG43089, RPA1, CG5543, CG33679,
Pli, br, CG13058, pyd, mt:ND5, htl, sbb, LRP1, Ask1, ND-39, REPTOR, Psn, mal, HDAC6, CG43980, CG2246, r-l, Obp47b, CG1662, CG14034, CG3862, msb1l, Vha68-1, Cyp6g1, alpha4GT1,
CG32590, CG31267, HDAC3, snoRNA:Psi28S-2949, orion, DCTN4-p62, RhoGAP68F, CG5510, lncRNA:CR46062, mRpL24, Tsp29Fb, CR42875, Mvb12, CG2889, mRpS2, mts, lncRNA:CR44865, CG9920, Pak3, FBgn0259822, da, CG10171, ttm50, SERCA, CG1943,
Glg1, E(spl)mbeta-HLH, Trmt112, mor, snoRNA:Psi28S-2626, CG44001, CG11110, dysc, Dnah3, Patsas, blanks, Cen, Cpr23B, Tig, CG7872, Snmp2, bel, zyd, FBgn0267912, asRNA:CR44989, CG8620, Klp64D, CG17778, DnaJ-1, lncRNA:CR45354,
FBgn0261381, CG4238, Tmem18, mir-986, CG3589, tRNA:Glu-TTC-1-4, CG18081, CG15484, Taf7, AnxB9, Snap24, Sf3a2, wdn, alpha-Man-Ia, lncRNA:CR46499, wrd, CtsF, CG8837, CG6299, CG7692, grn, CG43814, CG30156, CG9150, mir-310,
coil, ush, Nhe3, Ski6, CG43191, CG15706, CG10516, CG31798, POSH, CG41099, Hmr, GstD6, Adgf-A, Cf2, Mekk1, E(bx), Top3beta, ebd1, lncRNA:CR44946, Act57B, CG5276, scaf6, bora, Shawn, FucT6,
Rbf2, CG15071, Gip, CG11454, mir-2493, acs, BORCS7, tRNA:Tyr-GTA-1-3, garz, dre4, Tbcc, nclb, Tsp42Ek, nes, CG5639, CG10748, CCHa2-R, CG43658, for, Rpn13, CG33155, Mvl, asRNA:CR44124, cathD, Slimp,
Marf1, aux, hppy, CG5880, Tet, CG1607, pzg, CG1542, CG10098, CG32267, mRpS25, fsd, Ptpmeg, CG32640, Mkp3, CG31510, lncRNA:CR45125, CG7694, CG11760, COX7B, GatC, CG13001, Atu, CR43100, PXo,
FBgn0033465, Rab1, Cog4, Nmnat, CG32700, fest, CG3777, w, nahoda, Acyp, CG31176, Hrb87F, ND-B14.7, bocks, CG3823, BtbVII, CG11417, CG31808, spi, Gcn2, FBgn0031842, MED20, Creld, EDTP, sdk,
scf, jumu, Mkp, CG6766, lncRNA:CR42657, Blos4, Chrac-16, Ama, asRNA:CR44690, CG3149, CR18166, Diedel, PGRP-SA, CG14984, FBgn0265190, CG3587, rswl, Rpn5, Rilpl, clu, mir-4975, snoRNA:Irbp-a, Spn75F, Pak, Hr96,
Dic1, CG17597, M7BP, Magi, RabX6, sgl, CG14883, CG32221, RpL21, Mrm2, ND-24, HP5, CG1344, Trp1, lncRNA:CR44671, FBgn0039450, Sema2b, FBgn0262511, CG7166, vas, tRNA:Arg-ACG-1-9, Atg18b, LysX, FBgn0265434, fbp,
CG10209, RpS3, gfzf, CG10211, CG33798, CG11695, pix, wds, lncRNA:CR44595, Dap160, CG10527, asRNA:CR45601, mAcon2, CG5050, CG9921, pit, CG4565, Bx42, Fur1, CR33797, Tsp96F, CG10435, LSm7, MED30, Phf7,
CG7341, Ac76E, Pif1A, CG7514, achi, CG13707, Panx, CG12576, Pih1D1, CG13144, Elk, Ythdc1, CG17177, CG7369, Irbp, babo, ppk29, mRpS31, Sps1, tRNA:Lys-CTT-1-12, sff, Dph4, Mvd, E(spl)m2-BFM, QIL1,
snoRNA:Psi18S-1377d, tRNA:Lys-CTT-1-2, Lamtor2, Pym, e(y)2b, CG5966, Tapdelta, CycT, CG14907, CG6739, Klp68D, CG12929, lncRNA:CR44952, lncRNA:CR45823, snoRNA:Psi18S-1295, Cul5, mir-4947, tRNA:Ile-AAT-1-4, Ubc84D, FBgn0265193, Pfrx, Ctf4, Clbn, crq, tRNA:Ile-AAT-1-5,
Lpt, Cpr47Ea, prc, alien, bnl, fj, slmo, Non1, CROT, E(z), CG32762, dos, mRpL18, CG13501, mt:tRNA:Phe-GAA, Pex11c, CG9705, ari-1, pb, CG4928, tRNA:Ser-CGA-1-3, mRpL1, Syx7, Gsc, Kap-alpha3,
tex, nonA, Fbw5, Sf3b3, CG11089, milt, Sans, sns, sofe, mRpS23, mRpL11, Sfmbt, CG14839, Pex13, CG17508, Hdc, Bap60, tll, Uba2, CG5151, Cenp-C, papi, vari, mt:tRNA:Tyr-GTA, Oda,
CG15239, CG14440, asRNA:CR45868, vvl, Aprt, udt, tra2, mnb, Ufd1, CG9609, CG34213, CG31678, Vps13D, Tom20, CG10137, ND-19, dpr16, Set8, PrBP, Ubr3, CG8149, FBgn0010812, lncRNA:CR45643, Vha14-1, shrb,
Uba3, Roe1, Papst2, Tti1, lncRNA:CR43988, wap, CG8892, CG11125, CG14712, jim, Pi3K68D, dhd, Blos2, lncRNA:CR44933, slx1, CG4806, CG30091, lncRNA:CR42755, oaf, Sbat, mim, CG6788, Kul, Ilp6, CG4066,
mys, tai, Ubqn, Prp5, oc, CG14879, CG43124, CG3631, CG32032, drl, CG9689, Pus1, CG6324, CG9643, Bfc, ohgt, dap, Ote, Ilp8, asRNA:CR44375, ATPsynF, lncRNA:CR45739, AIMP2, Esyt2, CG32537,
CG5532, Sym, FBgn0086082, CG14856, Pp4-19C, BomS1, RpLP1, lncRNA:CR45661, Rtnl2, CG18428, CG14314, emc, Graf, CG31220, Sirt1, Tmem214, CG3760, CG43317, mir-4912, Tsp42A, CG12316, ytr, BNIP3, CG11085, barr,
Ndg, FeCH, CG11777, Cul1, CG5986, Rif1, CG31388, lncRNA:CR43940, LRR, Dys, CG7675, CG33217, Pdk, CG9782, mod(mdg4), mid, alpha-Est7, uex, CG44437, Gbeta13F, mldr, CG32181, CG9449, CG6959, CG4820,
Ufl1, DCTN6-p27, CG17168, CG14408, Chpf, sv, CG12520, CG1513, CG10947, Sox15, CG34408, CG8004, Ntan1, lncRNA:CR45123, NetA, Idh3g, CG11068, lncRNA:CR44769, Hecw, CR43170, lncRNA:CR45700, kmr, LS2, trr, CG30467,
Mctp, CG6409, CG33985, tRNA:Ser-AGA-2-4, CG10348, mir-2501, CG30100, CG3040, NC2beta, DCTN5-p25, tio, Ssl1, Bet5, lncRNA:CR46102, ca, Mkk4, Df31, loj, Nxt1, egl, Rrp42, CG17600, PolZ1, CG43845, CenB1A,
gny, cact, Ipk1, CG4622, Rh5, dtn, spas, beta4GalNAcTA, CG32845, Ns3, Cnot4, CG5080, CG15747, CG42847, sbm, CG3919, SMC1, Dus4, lncRNA:CR45119, armi, Rpn2, SCCRO, Cdk4, lncRNA:CR46214, FBgn0029082,
ovo, asRNA:CR44873, Kebab, tRNA:Pro-AGG-1-3, cert, Rnf146, tay, Peritrophin-A, wupA, aop, wls, asRNA:CR45016, shep, Vps15, FBgn0267727, CG31807, trol, Gr47a, Alp1, Usp8, ome, Fas2, Cdc50, Vps36, IKKbeta,
Son, rtet, CG30484, CG4198, muskelin, mRNA-cap, CG13086, CG14502, mst, MFS10, Gfrl, Lnpk, erm, GlnRS, lncRNA:CR44400, CG17186, RpS29, CG11168, CG14100, Boh2, CG12182, Sptz, twy, Nup93-1, ZnT86D,
asRNA:CR44108, dpr12, CalpA, ppk26, CG14566, CG7849, PlexA, Rab27, CG3764, mora, lncRNA:CR44738, CG6674, pug, CG8191, CG45089, CG42542, trc, Ggamma1, FBgn0053199, TrxT, CG32264, Nup54, asRNA:CR44429, asRNA:CR43916, RpL37A,
CG9044, ImpL2, Uch-L5, CG32040, CG3894, fbl, superdeath, loaf, Cap-G, CG30479, CG17266, CG15368, cpb, ZAP3, GstT3, CG32694, Paris, nito, CR32511, CG4927, Vha100-3, Cyp18a1, mi, BORCS6, RpS8,
5-HT1A, CG5346, X11L, CG11123, Mpp6, CG43149, eIF2Bepsilon, Elp5, pAbp, Spase12, tbc, kcc, CG16986, Glut1, mia, wfs1, CG1572, Helz, tsh, CG2186, U2af50, SelR, CG13671, lncRNA:CR43883, CG46306,
CG5853, mtm, Mi-2, Sec6, trsn, Tsp97E, Chd64, cin, Bgb, lncRNA:CR45914, AGBE, rdx, T3dh, CG46313, FBgn0027885, CG43394, CAH9, Baldspot, Scamp, Arl1, CG6428, FBgn0265191, Chro, CG33096, Pngl,
Hipk, krimp, Sod1, CG11444, TORIP, cdm, bap, Cad86C, tin, CG34417, CG31111, CG13689, sinah, CG13807, CG32263, lncRNA:CR44867, CG4968, CG30056, Sgt1, CG33791, CG12814, mdu, eff, blow, CG6665,
CG8870, CG10561, ItgaPS5, orb, pre-mod(mdg4)-H, Mdr65, lncRNA:CR44749, snoRNA:Psi18S-1086, Nadk1b, CG1965, lncRNA:CR43617, RhoGDI, Ogg1, ZnT49B, ths, Eip93F, lncRNA:CR45287, Polr3D, CG17187, Ent2, CG10469, CG3594, pan, CG1172, lncRNA:TS27,
Ubi-p63E, stil, Acsl, CG4666, Dhod, lncRNA:CR44917, CG34376, CG42674, Aptx, tea, mt:tRNA:Trp-TCA, ND-B18, GstT2, beta4GalT7, CG13502, Ppt2, CG11560, Dek, lncRNA:CR44294, CG31759, tun, obst-A, NELF-B, Hel25E, CG12698,
PolE2, CR44706, blw, Timp, ranshi, CG31145, Rpp25, Gbs-76A, Dph2, MESK2, pasi1, mars, Ptip, FBgn0265186, Mst85C, Traf4, Faa, pre-mod(mdg4)-Z, Mdr49, CG13449, mir-2496, mino, wol, CG9581, eIF3d1,
asRNA:CR45812, CkIIalpha-i1, CG4199, Nup37, Rab7, mib2, lncRNA:CR45613, ETHR, CG43346, Sap47, Ufm1, Sec13, glec, CG1529, mIF2, SkpA, nudE, ed, Pbp95, MFS14, CG1416, Acbp1, Mat89Ba, ash2, asRNA:CR43964,
Apc2, bru3, CG34290, CG42724, Pde9, Lrrk, Hsc70-4, lncRNA:CR44583, Or88a, CG3552, CG8142, Sbp2, CG16736, CG44836, Tmx3, Csk, mthl7, prg, RpL7A, Cpr49Ah, eIF2alpha, CG4497, asRNA:CR43730, sti, CG7182,
RpL35, futsch, mRpL44, Tango2, Phk-3, Ip259, CG8841, Evi5, mt:srRNA, RpS18, rst, Hcf, lncRNA:CR44032, Obp99c, Hsp26, lncRNA:iab4, MKP-4, Prosalpha3, ct, Rhau, CG42240, mt:tRNA:N, unc-119, gus, HLH3B,
Elp6, CG11537, Dif, lncRNA:CR44307, hyx, CG3829, lncRNA:CR45474, CG10462, Chc, ms(3)K81, Pc, CG5149, CG14304, GILT1, Hyccin, Tif-IA, Rheb, P5cr-2, Nup50, CG6345, Ant2, CG12659, CG34221, CR42548, CtIP,
CG4186, l(1)G0196, CG2182, CG18764, sqd, Tsen2, MED16, dnt, mir-956, Gpdh1, Egfr, CG32579, CG6966, Rab18, Cad99C, rasp, lncRNA:CR45254, l(2)k05819, red, CG10943, dsf, tth, Kdsr, subdued, spz3,
CG46321, Unc-115a, Cks30A, olf413, CG3021, CG9338, CG32814, asRNA:CR45870, CG14238, Dhdds, lncRNA:CR45013, CG42390, HLH4C, Spred, lncRNA:CR45176, SMC3, asRNA:CR45466, Traf6, lncRNA:CR45303, CG14459, Sh3beta, Hs2st, CG6983, CG3097, CG1142,
lncRNA:CR44526, Moe, lncRNA:CR44033, Spt-I, Synd, CG6184, Indy, apolpp, Tgs1, neur, tRNA:Trp-CCA-2-6, NSD, Bbd, FBgn0003888, dop, aos, Ggt-1, pen-2, CG42807, Tis11, numb, asRNA:CR45142, Vsx2, CG16799, CG2811,
CG3511, tRNA:Ile-AAT-1-7, CG4611, CG17292, Dhfr, CG14352, CG8180, CG2611, CG17192, lncRNA:CR44421, CG43316, dpr19, KP78a, lncRNA:CR44066, Gmppb, eIF5, lncRNA:CR46113, ERR, e(r), Rpt6, Alp4, CG7332, dgt5, ZC3H3, lncRNA:CR45631,
inaF-D, wrm2, nw, CG5888, ND-23, snoRNA:lola-a, Targ1, Gs1, CG7632, Ptpa, Nepl16, Hand, Sec16, mir-iab-4, RpL7-like, CG11076, CG1910, Syt4, sl, Rab2, CG42699, Rrp4, CG32816, lncRNA:CR46003, sens,
c12.1, CG16734, gcm2, LpR1, CG11655, mh, Hr51, NijB, how, chk, fru, Ddr, CG42464, Uxs, CG5043, Prosbeta6, CG6712, CG13917, mRRF2, Liprin-beta, CG31301, CG5439, lncRNA:CR45478, Ent1, CG32202,
lncRNA:CR44587, pigeon, CG15365, Pxn, CG44569, Scgbeta, Drsl1, Tep3, CG34168, Xxylt, lncRNA:CR44568, CG3337, Syb, CG7523, CG6592, CG45263, CG2794, lncRNA:CR42850, nan, sncRNA:649, CG12643, lncRNA:CR44611, CG11474, CG14803, CG12091

Factor: Pc (Polycomb)
